Organism: Gallus gallus
Source: Gene Ontology annotations
Aspect: cellular component
Evidence codes: IDA direct assay; IEA electronic annotation

Genes annotated directly (2):
- ABCA3 (ATP binding cassette subfamily A member 3): located in, IEA
- OPNP (opsin, pineal): located in, IDA (part of pineal body) PMID:9211826

GO term: lamellar body
A membrane-bounded organelle, specialized for the storage and secretion of various substances (surfactant phospholipids, glycoproteins and acid phosphates) which are arranged in the form of tightly packed, concentric, membrane sheets or lamellae. Has some similar properties to, but is distinct from, a lysosome.
Identifier: GO:0042599
Synonyms: lamellar granule; membrane-coating granule
Parent terms: is a secretory granule
Child terms with annotated genes: lamellar body membrane (2)
